microRNA set: ARIH2
Species: Homo sapiens
Database: miEAA, miRTarBase mature

microRNAs (31):
hsa-miR-1229-5p hsa-miR-125a-5p hsa-miR-125b-5p hsa-miR-1301-3p hsa-miR-1304-5p hsa-miR-1910-3p hsa-miR-197-5p hsa-miR-19a-3p hsa-miR-221-3p hsa-miR-2682-5p hsa-miR-3132 hsa-miR-342-3p hsa-miR-34b-5p hsa-miR-4319 hsa-miR-449c-5p hsa-miR-455-3p hsa-miR-5195-5p hsa-miR-610 hsa-miR-6134 hsa-miR-6511a-5p hsa-miR-6516-5p hsa-miR-6769a-5p hsa-miR-6769b-5p hsa-miR-6777-3p hsa-miR-6806-5p
hsa-miR-6808-5p hsa-miR-6893-5p hsa-miR-7854-3p hsa-miR-8055 hsa-miR-93-5p hsa-miR-940
